# elastic fiber assembly (GO:0048251)

Organism: Mus musculus
Source: miEAA, GO Annotations indirect mature

microRNAs (22):
mmu-let-7e-5p, mmu-miR-124-3p, mmu-miR-149-5p, mmu-miR-15a-5p, mmu-miR-1b-5p, mmu-miR-29a-3p, mmu-miR-29b-3p, mmu-miR-329-3p, mmu-miR-362-3p, mmu-miR-466b-3p, mmu-miR-466c-3p, mmu-miR-466d-5p, mmu-miR-466f, mmu-miR-466f-3p, mmu-miR-466f-5p, mmu-miR-466i-3p, mmu-miR-466i-5p, mmu-miR-466k, mmu-miR-466l-5p, mmu-miR-466m-3p, mmu-miR-466o-3p, mmu-miR-466p-3p
